Organism: Homo sapiens
Source: Harmonizome dataset DGIdb Drug Targets 2026
Set type: drug
Association: protein-drug associations by data aggregation and curation
Measurement: association by data aggregation

Genes (21):
DEPTOR, MAPKAP1, AKT1S1, CRTC2, CRTC1, MLST8, RICTOR, RPTOR, CDKN2A, TSC2, TSC1, PTEN, PIK3CA, RET, MTOR, HRAS, BRAF, PIK3CD, TP53, PIK3CG, NFE2L2

Set: SAPANISERTIB
Link: https://dgidb.org/results?searchType=drug&searchTerms=SAPANISERTIB
